Organism: Homo sapiens
Source: Gene Ontology annotations
Aspect: molecular function
Evidence codes: IBA biological aspect of ancestor; IDA direct assay; IEA electronic annotation; TAS traceable author statement

Genes annotated directly (3):
- ARHGDIA: enables, TAS PMID:8262133; IEA; IBA
- ARHGDIB: enables, IDA PMID:7512369; TAS PMID:8262133; IDA PMID:8356058; IEA; 1 more
- ARHGDIG: enables, TAS PMID:9113980; IEA; IBA

GO term: Rho GDP-dissociation inhibitor activity
Prevents the dissociation of GDP from the small GTPase Rho, thereby preventing GTP from binding.
Identifier: GO:0005094
Parent terms: is a GDP-dissociation inhibitor activity
